# regulation of cellular senescence

Organism: Homo sapiens
Source: miEAA, miRPathDB GO Biological process mature

microRNAs (18):
hsa-miR-181a-5p hsa-miR-218-5p hsa-miR-155-3p hsa-miR-29a-3p hsa-miR-34a-3p hsa-miR-26a-5p hsa-miR-29c-3p hsa-miR-30a-3p hsa-miR-125b-5p hsa-miR-892b hsa-miR-155-5p hsa-miR-543 hsa-miR-138-5p hsa-miR-22-3p hsa-miR-29b-3p hsa-miR-126-3p hsa-miR-16-5p hsa-miR-124-3p
